# CERDULATINIB

Organism: Homo sapiens
Source: DGIdb

Targets (9):
- CSF1R (colony stimulating factor 1 receptor): inhibitor; GuideToPharmacology
- JAK1 (Janus kinase 1): inhibitor; ChEMBL, GuideToPharmacology
- JAK2 (Janus kinase 2): inhibitor; GuideToPharmacology
- JAK3 (Janus kinase 3): inhibitor; ChEMBL, GuideToPharmacology, TTD
- MAP3K9 (mitogen-activated protein kinase kinase kinase 9): inhibitor; GuideToPharmacology
- NUAK1 (NUAK family kinase 1): inhibitor; GuideToPharmacology
- STK4 (serine/threonine kinase 4): inhibitor; GuideToPharmacology
- SYK (spleen associated tyrosine kinase): inhibitor; ChEMBL, GuideToPharmacology, TTD
- TYK2 (tyrosine kinase 2): inhibitor; ChEMBL, GuideToPharmacology
